# pain

Organism: Homo sapiens
Source: Harmonizome dataset GAD Gene-Disease Associations
Set type: disease
Association: gene-disease associations curated from genetic association studies
Measurement: genetic association by data aggregation from genome-wide association and other genetic association studies

An unpleasant sensory and emotional experience associated with actual or potential tissue damage, or described in terms of such damage. (Human Phenotype Ontology, HP_0012531)

Genes (10):
- ABCB1 (ATP binding cassette subfamily B member 1)
- ADRB2 (adrenoceptor beta 2)
- COMT (catechol-O-methyltransferase)
- GCH1 (GTP cyclohydrolase 1)
- OPRD1 (opioid receptor delta 1)
- OPRK1 (opioid receptor kappa 1)
- OPRM1 (opioid receptor mu 1)
- SCN9A (sodium voltage-gated channel alpha subunit 9)
- SLC6A4 (solute carrier family 6 member 4)
- ZNF429 (zinc finger protein 429)
